# Syk Inhibitor

Organism: Homo sapiens
Source: DSigDB
Evidence: kinase inhibitor profiling, RBC panel

Targets (18):
- CHEK2 (checkpoint kinase 2): 1.3% of control activity at 0.5uM
- MAP4K5 (mitogen-activated protein kinase kinase kinase kinase 5): 13.43% of control activity at 0.5uM
- RPS6KA1 (ribosomal protein S6 kinase A1): 12.72% of control activity at 0.5uM
- RET (ret proto-oncogene): 1.93% of control activity at 0.5uM
- AURKB (aurora kinase B): 10.49% of control activity at 0.5uM
- LRRK2 (leucine rich repeat kinase 2): 9.76% of control activity at 0.5uM
- NTRK2 (neurotrophic receptor tyrosine kinase 2): 4.83% of control activity at 0.5uM
- IRAK1 (interleukin 1 receptor associated kinase 1): 14.17% of control activity at 0.5uM
- NTRK3 (neurotrophic receptor tyrosine kinase 3): 1.18% of control activity at 0.5uM
- NTRK1 (neurotrophic receptor tyrosine kinase 1): 6.15% of control activity at 0.5uM
- RPS6KA3 (ribosomal protein S6 kinase A3): 12.43% of control activity at 0.5uM
- RPS6KA6 (ribosomal protein S6 kinase A6): 6.55% of control activity at 0.5uM
- NUAK1 (NUAK family kinase 1): 5.88% of control activity at 0.5uM
- IRAK4 (interleukin 1 receptor associated kinase 4): 2.98% of control activity at 0.5uM
- RPS6KA2 (ribosomal protein S6 kinase A2): 9.26% of control activity at 0.5uM
- STK4 (serine/threonine kinase 4): 10.66% of control activity at 0.5uM
- MAP3K11 (mitogen-activated protein kinase kinase kinase 11): 9.89% of control activity at 0.5uM
- FLT3 (fms related receptor tyrosine kinase 3): 1.56% of control activity at 0.5uM
